StemCell_Gillet04_57genes
Homo sapiens, GeneSigDB

Table 2 Possible chemotherapy substrates of ABC transporters as determined by COMPARE analysis of microarray-based mRNA expression of 31 ABC transporters (represented by 68 clones with individual Genbank accession numbers) and the IC50 values for compounds of the Standard Agent database of the NCI

Tissue: Stem Cell
Study organism: Human
Platform: Custom cDNA Array
Source paper: PMID 15604263, Table21

Genes (31):
ABCB1 ABCG1 ABCB11 ABCC6 ABCA8 ABCB6 ABCG2 ABCC4 ABCA5 ABCC1 ABCA6 ABCF1 ABCD2 ABCC8 ABCB7 ABCB8 ABCC5 ABCE1 CFTR ABCA1 ABCA3 ABCC3 ABCB4 ABCA4 ABCA2
ABCC2 ABCF2 ABCB10 ABCF3 ABCD3 ABCA12
